# autosomal dominant nonsyndromic deafness 83

Organism: Rattus norvegicus
Source: Alliance of Genome Resources disease annotations
Evidence codes: IEA electronic annotation

An autosomal dominant nonsyndromic deafness that has material basis in heterozygous mutation in the MAP1B gene on chromosome 5q13.

Associated genes (1):
- Map1b (microtubule-associated protein 1B): implicated via orthology, IEA based on MAP1B (Hsa), Map1b (Mmu)

Identifier: DOID:0070609
Synonyms: DEAFNESS, AUTOSOMAL DOMINANT 83; DFNA83; HEARING LOSS, AUTOSOMAL DOMINANT 83
Parent terms: is a autosomal dominant nonsyndromic deafness
